Transcription factor: Stat2 (signal transducer and activator of transcription 2) (part 1 of 3)
Species: Mus musculus
Database: TFLink, small- and large-scale evidence

Targets (8718):
1110004F10Rik, 1600014C23Rik, 1700010I14Rik, 1700056E22Rik, 1700064H15Rik, 1810010H24Rik, 1810024B03Rik, 1810049J17Rik, 1810062G17Rik, 2010109A12Rik, 2010315B03Rik, 2210016L21Rik, 2310009B15Rik, 2310022A10Rik, 2310033P09Rik, 2310057M21Rik, 2310061I04Rik, 2410002F23Rik, 2510039O18Rik, 2610008E11Rik, 2610021A01Rik, 2610318N02Rik, 2810021J22Rik, 2810408A11Rik, 3110001I22Rik,
3110070M22Rik, 4833439L19Rik, 4930503L19Rik, 4930519G04Rik, 4930519P11Rik, 4930524J08Rik, 4930550C14Rik, 4930553M12Rik, 4930558K02Rik, 4931422A03Rik, 4933406P04Rik, 4933408J17Rik, 4933424G06Rik, 4933430I17Rik, 6030452D12Rik, 6430550D23Rik, 6820408C15Rik, 9130230L23Rik, 9430015G10Rik, 9530068E07Rik, 9930022D16Rik, 9930111J21Rik2, A030005K14Rik, A130057D12Rik, A330017A19Rik,
A530064D06Rik, A630001G21Rik, A730061H03Rik, A930003A15Rik, A930004D18Rik, A930033H14Rik, AA474408, Aaas, Aacs, Aagab, Aak1, Aamdc, Aamp, Aar2, Aars1, Aars2, Aarsd1, Aasdh, Aasdhppt, Aatf, AB124611, Abca1, Abca17, Abca2, Abca3,
Abca8b, Abcb10, Abcb1a, Abcb7, Abcb8, Abcb9, Abcc1, Abcc10, Abcc4, Abcd1, Abcd3, Abcd4, Abcf1, Abcf2, Abcf3, Abcg1, Abhd10, Abhd11, Abhd12, Abhd13, Abhd16a, Abhd17a, Abhd17b, Abhd17c, Abhd18,
Abhd2, Abhd4, Abhd5, Abhd6, Abi1, Abitram, Abl1, Abl2, Ablim1, Abr, Abracl, Abraxas1, Abraxas2, Abt1, Abtb1, Abtb2, Abtb3, Acaa1a, Acaa2, Acaca, Acacb, Acad11, Acad12, Acad8, Acad9,
Acadsb, Acadvl, Acap2, Acat1, Acat2, Acat3, Acbd3, Acbd4, Acbd5, Acbd6, Accs, Acer3, Acin1, Acly, Aco1, Aco2, Acod1, Acot13, Acot2, Acot7, Acot8, Acot9, Acox1, Acox3, Acp2,
Acsf2, Acsf3, Acsl1, Acsl3, Acsl4, Acss2, Actb, Actg1, Actl6a, Actn1, Actn4, Actr1a, Actr1b, Actr2, Actr3, Actr6, Actr8, Acvr1, Acvr1b, Acvr2a, Acy1, Acyp1, Adam10, Adam17, Adamts10,
Adamts6, Adap1, Adar, Adat1, Adck1, Adck2, Adck5, Adcy3, Adcy7, Add1, Add3, Adgb, Adgre1, Adgre5, Adh5, Adhfe1, Adi1, Adipor1, Adipor2, Adk, Adm, Adnp, Ado, Adora2a, Adora3,
Adpgk, Adprh, Adprm, Adprs, Adrb2, Adrm1, Adsl, Adss1, Adss2, Aebp2, Aen, Aff1, Aff4, Afg1l, Afg2a, Afg3l1, Afg3l2, Afmid, Aftph, Aga, Agap3, Agbl3, Agbl5, Agfg1, Agfg2,
Aggf1, Agk, Agl, Ago1, Ago2, Ago3, Agpat1, Agpat2, Agpat3, Agps, Agrn, Agtpbp1, Ahctf1, Ahcy, Ahcyl1, Ahi1, Ahsa1, Ahsa2, AI987944, Aida, Aif1, Aig1, Aim2, Aimp1, Aimp2,
Aip, Airim, Ak2, Ak3, Ak6, Ak8, Akap10, Akap11, Akap13, Akap3, Akap8, Akap8l, Akap9, Akirin1, Akirin2, Akna, Akr1a1, Akr1b1, Akr1b10, Akt1s1, Akt2, Akt3, Aktip, Alad, Alas1,
Alcam, Aldh18a1, Aldh1b1, Aldh1l1, Aldh3a2, Aldh4a1, Aldh7a1, Aldoa, Alg1, Alg10, Alg11, Alg12, Alg13, Alg14, Alg2, Alg3, Alg5, Alg8, Alg9, Alkbh1, Alkbh2, Alkbh3, Alkbh4, Alkbh5, Alkbh8,
Alms1, Als2cl, Alyref, Alyref2, Amacr, Ambra1, Amd1, Amdhd1, Amdhd2, Amer1, Amigo3, Ammecr1, Ammecr1l, Amn1, Amotl2, Ampd2, Amz2, Anapc1, Anapc11, Anapc13, Anapc15, Anapc2, Anapc4, Anapc5, Anapc7,
Angel1, Angel2, Ank, Ankfy1, Ankhd1, Ankib1, Ankle2, Ankmy2, Ankra2, Ankrd10, Ankrd12, Ankrd13a, Ankrd13c, Ankrd13d, Ankrd16, Ankrd17, Ankrd24, Ankrd27, Ankrd28, Ankrd37, Ankrd40, Ankrd42, Ankrd44, Ankrd46, Ankrd52,
Ankrd54, Ankrd60, Anks1, Ankzf1, Anln, Ano10, Ano6, Ano8, Anp32a, Anp32b, Anp32e, Antkmt, Antxr2, Anxa1, Anxa2, Anxa3, Aoah, Aox1, Ap1ar, Ap1b1, Ap1g1, Ap1g2, Ap1m1, Ap1s2, Ap2a1,
Ap2a2, Ap2b1, Ap2m1, Ap2s1, Ap3d1, Ap3m1, Ap3s1, Ap3s2, Ap4b1, Ap4e1, Ap4m1, Ap5b1, Ap5m1, Ap5s1, Ap5z1, Apaf1, Apba1, Apbb1ip, Apbb3, Apc, Apex1, Apex2, Aph1a, Aph1b, Api5,
Aplf, Aplp2, Apmap, Apobec1, Apobec3, Apobr, Apod, Apol7e, Apool, Appbp2, Appl1, Appl2, Aprt, Aptx, Aqr, Ar, Araf, Arap1, Arb2a, Arc, Arel1, Arf1, Arf2, Arf3, Arf5,
Arf6, Arfgap1, Arfgap2, Arfgap3, Arfgef1, Arfgef2, Arfip2, Arfrp1, Arg1, Arhgap1, Arhgap11a, Arhgap12, Arhgap15, Arhgap17, Arhgap19, Arhgap21, Arhgap26, Arhgap27, Arhgap29, Arhgap30, Arhgap31, Arhgap35, Arhgap39, Arhgap4, Arhgap45,
Arhgap9, Arhgdia, Arhgdib, Arhgef1, Arhgef10, Arhgef11, Arhgef2, Arhgef3, Arhgef6, Arhgef7, Arhgef9, Arid1a, Arid1b, Arid2, Arid3b, Arid4a, Arid4b, Arid5a, Arih1, Arih2, Ark2c, Ark2n, Arl1, Arl14ep, Arl15,
Arl16, Arl2bp, Arl3, Arl4a, Arl4c, Arl4d, Arl5a, Arl5b, Arl5c, Arl6ip1, Arl6ip4, Arl6ip5, Arl6ip6, Arl8b, Armc1, Armc10, Armc2, Armc5, Armc6, Armc7, Armc8, Armc9, Armcx6, Armh3, Arnt,
Arpc1a, Arpc2, Arpc3, Arpc4, Arpc5, Arpc5l, Arpin, Arpp19, Arrdc1, Arrdc3, Arrdc4, Arsg, Arsi, Arsk, Arv1, Asah1, Asb1, Asb13, Asb15, Asb3, Asb6, Asb7, Asb8, Ascc2, Ascc3,
Ascl4, Asf1a, Asgr2, Ash1l, Ash2l, Asl, Asnsd1, Asph, Aspm, Aspscr1, Asrgl1, Aste1, Asxl1, Asxl2, Atad1, Atad2, Atad2b, Atad3a, Atad5, Atat1, Ate1, Atf1, Atf2, Atf3, Atf4,
Atf5, Atf6, Atf6b, Atf7, Atf7ip, Atg10, Atg101, Atg12, Atg13, Atg14, Atg16l1, Atg16l2, Atg2a, Atg2b, Atg3, Atg4b, Atg4d, Atg5, Atg7, Atg9a, Atic, Atl2, Atl3, Atm, Atn1,
Atosa, Atosb, Atox1, Atp10a, Atp10d, Atp11b, Atp11c, Atp12a, Atp13a1, Atp13a3, Atp1b1, Atp1b3, Atp23, Atp2a2, Atp2a3, Atp2b1, Atp2b4, Atp2c1, Atp5f1a, Atp5f1b, Atp5f1c, Atp5f1d, Atp5f1e, Atp5if1, Atp5mc1,
Atp5mc2, Atp5mc3, Atp5me, Atp5mf, Atp5mg, Atp5mk, Atp5pb, Atp5pd, Atp5pf, Atp5po, Atp6ap1, Atp6v0a1, Atp6v0a2, Atp6v0b, Atp6v0c, Atp6v0d1, Atp6v0d2, Atp6v0e, Atp6v1a, Atp6v1b2, Atp6v1c1, Atp6v1d, Atp6v1e1, Atp6v1g2, Atp6v1h,
Atp7a, Atp7b, Atp8a1, Atp8b2, Atp8b4, Atp9b, Atpaf1, Atpaf2, Atpsckmt, Atr, Atraid, Atrip, Atrn, Atrnl1, Atxn1, Atxn1l, Atxn2, Atxn2l, Atxn3, Atxn7l1, Atxn7l2, Atxn7l3, Atxn7l3b, AU040320, AU041133,
Aup1, Aurka, Aurkaip1, Aurkb, Aven, Avl9, Avpi1, AW554918, Axin1, Axin2, Axl, AY074887, Azi2, Azin1, B230217C12Rik, B230307C23Rik, B2m, B3galnt2, B3galt4, B3galt6, B3gat3, B3gnt2, B3gnt5, B4galnt1, B4galt1,
B4galt3, B4galt4, B4galt5, B4galt7, B9d1, B9d2, Babam1, Babam2, Bacc1, Bach1, Bach2, Bad, Bag1, Bag3, Bag4, Bag5, Bag6, Bahcc1, Baiap2, Banf1, Bank1, Banp, Bap1, Bard1, Basp1,
Batf, Batf2, Bax, Baz1a, Baz1b, Baz2b, Bbc3, Bbip1, Bbs10, Bbs12, Bbs4, Bbs5, Bbs7, Bbs9, Bbx, BC024978, BC025920, BC049762, BC051142, BC106179, Bcap29, Bcap31, Bcar3, Bcat2, Bccip,
Bcdin3d, Bckdha, Bckdk, Bcl10, Bcl11a, Bcl11b, Bcl2, Bcl2a1b, Bcl2a1d, Bcl2l1, Bcl2l11, Bcl2l13, Bcl2l14, Bcl2l2, Bcl3, Bcl6, Bcl7a, Bcl7b, Bcl7c, Bcl9, Bclaf1, Bclaf3, Bcorl1, Bcs1l, Bdp1,
Becn1, Bend3, Bend6, Bet1, Bet1l, Bfar, Bfsp2, Bhlhe40, Bicd2, Bicdl1, Bicdl2, Bid, Bin1, Bin2, Bin3, Birc2, Birc3, Birc5, Birc6, Bivm, Blcap, Blm, Blmh, Bloc1s1, Bloc1s2,
Bloc1s3, Bloc1s4, Bloc1s5, Bloc1s6, Bltp1, Bltp3b, Blvra, Blvrb, Blzf1, Bmp2k, Bmpr1b, Bmpr2, Bms1, Bnip1, Bnip2, Bnip3, Bod1, Bod1l, Bola1, Bola2, Bola3, Bop1, Bora, Borcs5, Borcs6,
Borcs7, Borcs8, Bpgm, Bphl, Bpnt1, Bpnt2, Bptf, Braf, Brat1, Brca1, Brca2, Brcc3, Brd10, Brd2, Brd3, Brd4, Brd7, Brd8, Brd9, Brdt, Brf1, Brf2, Brip1, Brix1, Brk1,
Brme1, Brms1, Brms1l, Brox, Brpf1, Brpf3, Brwd1, Bscl2, Bsdc1, Bsg, Bst2, Bsx, Btaf1, Btbd1, Btbd10, Btbd2, Btbd6, Btbd7, Btbd8, Btf3, Btf3l4, Btg1, Btg2, Btg3, Btla,
Btrc, Bub1b, Bub3, Bud13, Bud23, Bud31, Bysl, Bzw1, Bzw2, C1d, C1galt1, C1qa, C1qb, C1qbp, C1qc, C1qtnf1, C1qtnf12, C1s1, C2, C2cd3, C2cd5, C4b, C5ar1, C730034F03Rik, C8g,
Ca12, Ca13, Ca7, Caap1, Cab39, Cab39l, Cables2, Cabyr, Cacfd1, Cacna1a, Cacna1s, Cacnb2, Cacng2, Cactin, Cacul1, Cacybp, Cad, Cage1, Calcoco1, Calcrl, Calhm2, Calhm6, Calm1, Calm2, Calm3,
Calml4, Calr, Calr3, Calu, Camk1d, Camk2d, Camkk2, Camkmt, Caml, Camsap2, Camta2, Cand1, Cant1, Canx, Cap1, Capn10, Capn15, Capn5, Capn7, Capns1, Caprin1, Caprin2, Capza1, Capza2, Capzb,
Card11, Card19, Card6, Carf, Carhsp1, Carinh, Carmil1, Carnmt1, Cars1, Cars2, Casc3, Casd1, Caskin2, Casp1, Casp12, Casp2, Casp3, Casp4, Casp6, Casp7, Casp8, Casp8ap2, Casp9, Cast, Cat,
Catsper2, Catspere2, Catsperg1, Cbarp, Cbfa2t2, Cbfb, Cbl, Cbll1, Cbln3, Cbr4, Cbx1, Cbx4, Cbx5, Cbx6, Cbx7, Cbx8, Cby1, Cc2d1a, Cc2d1b, Ccar1, Ccar2, Ccdc107, Ccdc112, Ccdc12, Ccdc122,
Ccdc124, Ccdc126, Ccdc127, Ccdc134, Ccdc137, Ccdc138, Ccdc14, Ccdc146, Ccdc15, Ccdc150, Ccdc157, Ccdc162, Ccdc163, Ccdc167, Ccdc17, Ccdc171, Ccdc174, Ccdc18, Ccdc181, Ccdc186, Ccdc191, Ccdc22, Ccdc25, Ccdc28a, Ccdc28b,
Ccdc34, Ccdc38, Ccdc43, Ccdc47, Ccdc50, Ccdc51, Ccdc57, Ccdc59, Ccdc6, Ccdc61, Ccdc62, Ccdc66, Ccdc69, Ccdc71, Ccdc71l, Ccdc73, Ccdc77, Ccdc82, Ccdc85b, Ccdc85c, Ccdc86, Ccdc88a, Ccdc88b, Ccdc88c, Ccdc9,
Ccdc92, Ccdc93, Ccdc97, Ccl12, Ccl2, Ccl24, Ccl25, Ccl27a, Ccl3, Ccl4, Ccl5, Ccl7, Ccl8, Ccl9, Ccm2, Ccn1, Ccna2, Ccnb1, Ccnc, Ccnd2, Ccnd3, Ccndbp1, Ccne1, Ccne2, Ccnf,
Ccng1, Ccng2, Ccnh, Ccni, Ccnj, Ccnk, Ccnl1, Ccnl2, Ccno, Ccnq, Ccnt1, Ccnt2, Ccny, Ccnyl1, Ccp110, Ccpg1, Ccr1, Ccr4, Ccr5, Ccr7, Ccr8, Ccrl2, Ccsap, Ccser2, Cct2,
Cct3, Cct4, Cct5, Cct6b, Cct8, Ccz1, Cd14, Cd164, Cd180, Cd2, Cd200, Cd226, Cd244a, Cd247, Cd24a, Cd274, Cd276, Cd28, Cd2ap, Cd2bp2, Cd300lf, Cd302, Cd37, Cd38, Cd3e,
Cd3g, Cd40, Cd40lg, Cd44, Cd46, Cd47, Cd48, Cd5, Cd52, Cd53, Cd55, Cd6, Cd68, Cd69, Cd74, Cd79a, Cd80, Cd81, Cd82, Cd83, Cd84, Cd96, Cdadc1, Cdan1, Cdc123,
Cdc14a, Cdc16, Cdc20, Cdc20b, Cdc23, Cdc25a, Cdc25b, Cdc25c, Cdc26, Cdc27, Cdc34, Cdc37, Cdc37l1, Cdc40, Cdc42, Cdc42ep3, Cdc42ep4, Cdc42se1, Cdc42se2, Cdc45, Cdc50a, Cdc5l, Cdc6, Cdc7, Cdc73,
Cdca3, Cdca4, Cdca5, Cdca7, Cdca7l, Cdca8, Cdin1, Cdip1, Cdipt, Cdiptos, Cdk1, Cdk10, Cdk11b, Cdk12, Cdk13, Cdk14, Cdk17, Cdk19, Cdk2, Cdk20, Cdk2ap1, Cdk2ap2, Cdk4, Cdk5, Cdk5rap1,
Cdk5rap2, Cdk5rap3, Cdk6, Cdk7, Cdk8, Cdk9, Cdkal1, Cdkl2, Cdkl3, Cdkl4, Cdkl5, Cdkn1a, Cdkn2a, Cdkn2aip, Cdkn2d, Cdon, Cdpf1, Cdr1, Cdr2, Cdt1, Cdv3, Cebpa, Cebpb, Cebpz, Cebpzos,
Celf1, Celf2, Cenatac, Cenpa, Cenpb, Cenpc1, Cenpe, Cenpf, Cenpi, Cenpk, Cenpl, Cenpn, Cenpo, Cenpp, Cenps, Cenpt, Cenpu, Cenpx, Cep104, Cep112, Cep120, Cep128, Cep135, Cep152, Cep162,
Cep164, Cep170, Cep20, Cep250, Cep290, Cep295, Cep350, Cep41, Cep44, Cep57, Cep57l1, Cep63, Cep70, Cep72, Cep76, Cep78, Cep83, Cep85, Cep85l, Cep95, Cep97, Cept1, Cerkl, Cers2, Cers4,
Cers5, Cers6, Cert1, Cetn4, Cfap119, Cfap126, Cfap184, Cfap20, Cfap210, Cfap263, Cfap298, Cfap36, Cfap410, Cfap45, Cfap52, Cfap54, Cfap57, Cfap61, Cfap77, Cfap97, Cfb, Cfdp1, Cfl1, Cfl2, Cflar,
Cgas, Cggbp1, Chac1, Chaf1a, Chaf1b, Champ1, Chchd1, Chchd2, Chchd3, Chchd4, Chchd5, Chchd6, Chchd7, Chd1, Chd1l, Chd2, Chd4, Chd7, Chd8, Chek1, Cherp, Chfr, Chic2, Chid1, Chit1,
Chka, Chkb, Chm, Chmp1a, Chmp1b2, Chmp2a, Chmp2b, Chmp3, Chmp4b, Chmp5, Chmp6, Chmp7, Chordc1, Chp1, Chpf, Chpf2, Chst10, Chst14, Chst15, Chsy1, Chtf18, Chtf8, Chtop, Chuk, Churc1,
Ciao1, Ciao2b, Ciao3, Ciapin1, Ciart, Cib1, Cic, Cilk1, Cinp, Cip2a, Cipc, Cirbp, Cirsr, Cisd2, Cisd3, Cish, Cit, Cited2, Ciz1, Ckap2, Ckap2l, Ckap5, Ckb, Cks1b, Cks2,
Clasp1, Clasrp, Clcc1, Clcf1, Clcn2, Clcn3, Clcn4, Clcn5, Clcn6, Clcn7, Cldn10, Cldnd1, Clec16a, Clec2d, Clec4a1, Clec4a2, Clec4a4, Clec4b1, Clec4d, Clec7a, Clhc1, Clic1, Clic4, Clint1, Clip1,
Clk1, Clk2, Clk4, Cln3, Cln5, Clns1a, Clock, Clp1, Clpb, Clpp, Clptm1, Clptm1l, Clpx, Clta, Cltc, Cluh, Clybl, Cmas, Cmc1, Cmc2, Cmc4, Cmip, Cmpk1, Cmpk2, Cmss1,
Cmtm6, Cmtm7, Cmtr1, Cmtr2, Cnbd2, Cnbp, Cndp2, Cnep1r1, Cnih1, Cnih4, Cnksr3, Cnn3, Cnnm4, Cnot1, Cnot10, Cnot11, Cnot12, Cnot2, Cnot3, Cnot4, Cnot6, Cnot6l, Cnot7, Cnot8, Cnot9,
Cnp, Cnppd1, Cnpy2, Cnpy3, Cnpy4, Cnst, Cntd1, Cntrl, Cntrob, Coa3, Coa4, Coa5, Coa6, Coa7, Coa8, Coasy, Cog2, Cog3, Cog4, Cog5, Cog6, Cog7, Cog8, Coil, Col15a1,
Col22a1, Col23a1, Colgalt1, Commd1, Commd10, Commd1b, Commd2, Commd3, Commd4, Commd5, Commd6, Commd7, Commd8, Commd9, Comt, Cop1, Copa, Copb1, Copb2, Cope, Copg1, Copg2, Cops2, Cops3, Cops4,
Cops5, Cops6, Cops7a, Cops7b, Cops8, Cops9, Copz1, Coq10b, Coq2, Coq3, Coq4, Coq5, Coq6, Coq7, Coq8a, Coq8b, Coq9, Coro1a, Coro1b, Coro1c, Coro7, Cotl1, Cox10, Cox11, Cox14,
Cox15, Cox16, Cox17, Cox18, Cox19, Cox20, Cox4i1, Cox5a, Cox5b, Cox5b-ps, Cox6a1, Cox6b1, Cox7a1, Cox7a2, Cox7a2l, Cox7b, Cox7c, Cox8a, Coxfa4, Cp, Cpd, Cpeb2, Cpeb3, Cplane1, Cplane2,
Cpm, Cpne1, Cpox, Cpsf1, Cpsf2, Cpsf3, Cpsf4, Cpsf6, Cpsf7, Cpt1a, Cpt2, Cptp, Cr1l, Cr2, Cradd, Cramp1, Crat, Crbn, Crcp, Creb1, Creb3, Creb5, Crebl2, Crebrf, Crebzf,
Creg1, Creld1, Creld2, Crem, Crim1, Crip1, Cript, Cripto, Crk, Crkl, Crlf2, Crlf3, Crls1, Crmp1, Crnkl1, Crocc, Crot, Crtap, Crtc1, Crtc2, Cry1, Cry2, Crybg2, Crygn, Cryl1,
Cryz, Cryzl1, Csde1, Cse1l, Csf1, Csf2rb, Csf3r, Csgalnact2, Csk, Csnk1a1, Csnk1d, Csnk1g1, Csnk1g2, Csnk1g3, Csnk2a1, Csnk2a2, Csnk2b, Cspp1, Csrnp2, Csrp1, Csrp2, Cst3, Cst7, Cstb, Cstf1,
Cstf2, Cstf2t, Cstf3, Ctbp1, Ctbs, Ctc1, Ctcf, Ctdnep1, Ctdp1, Ctdsp1, Ctdsp2, Ctdspl2, Cth, Ctla4, Ctnna3, Ctnnb1, Ctnnbip1, Ctnnbl1, Ctps1, Ctr9, Ctsa, Ctsb, Ctsc, Ctsd, Ctse,
Ctso, Ctss, Ctsz, Ctu1, Ctu2, Cuedc1, Cuedc2, Cul2, Cul3, Cul4a, Cul4b, Cul5, Cul7, Cuta, Cutc, Cux1, Cwc15, Cwc22, Cwc25, Cwc27, Cwf19l1, Cwf19l2, Cxcl10, Cxcl11, Cxcl16,
Cxcl9, Cxcr4, Cxcr5, Cxxc1, Cyb561, Cyb561a3, Cyb561d1, Cyb561d2, Cyb5a, Cyb5b, Cyb5d1, Cyb5d2, Cyb5r1, Cyb5r2, Cyb5r3, Cyb5r4, Cybb, Cybc1, Cybrd1, Cyc1, Cycs, Cyfip1, Cyld, Cyp27a1, Cyp2d34,
Cyp39a1, Cyp4f13, Cyp4v3, Cyp51, Cyren, Cyria, Cyrib, Cysltr1, Cystm1, Cyth1, Cyth2, Cytip, Czib, D16Ertd472e, D17H6S53E, D2hgdh, D3Ertd751e, D5Ertd579e, D630036H23Rik, D8Ertd738e, D930020B18Rik, D930048N14Rik, Daam1, Dach1, Dad1,
Dag1, Daglb, Dalrd3, Dap, Dap3, Dapk1, Dapk3, Dapl1, Dapp1, Dars1, Dars2, Daxx, Dazap1, Dazap2, Dbf4, Dbi, Dbil5, Dbnl, Dbp, Dbr1, Dbt, Dcaf1, Dcaf10, Dcaf11, Dcaf12,
Dcaf13, Dcaf15, Dcaf17, Dcaf6, Dcaf7, Dcaf8, Dcakd, Dck, Dclk1, Dclre1a, Dclre1b, Dclre1c, Dcp1a, Dcp1b, Dcp2, Dcph1, Dcps, Dctn1, Dctn2, Dctn3, Dctn4, Dctn5, Dctn6, Dctpp1, Dcun1d1,
Dcun1d2, Dcun1d3, Dcun1d4, Dcun1d5, Dda1, Ddb1, Ddb2, Ddc, Ddhd2, Ddi2, Ddias, Ddit3, Ddit4, Ddost, Ddrgk1, Ddt, Ddx1, Ddx10, Ddx11, Ddx17, Ddx18, Ddx19a, Ddx19b, Ddx20, Ddx21,
Ddx23, Ddx24, Ddx25, Ddx27, Ddx31, Ddx39a, Ddx39b, Ddx3x, Ddx41, Ddx42, Ddx43, Ddx46, Ddx47, Ddx49, Ddx50, Ddx51, Ddx52, Ddx54, Ddx55, Ddx56, Ddx59, Ddx6, Ddx60, Deaf1, Decr1,
Dedd, Dedd2, Def6, Degs1, Dek, Dele1, Dennd10, Dennd1b, Dennd1c, Dennd2d, Dennd3, Dennd4a, Dennd4b, Dennd4c, Dennd5a, Dennd6a, Dennd6b, Denr, Depdc1b, Depdc5, Derl1, Derl2, Derpc, Desi1, Desi2,
Det1, Dexi, Dffa, Dffb, Dgat1, Dgat2, Dgcr2, Dgcr6, Dgcr8, Dgka, Dgkz, Dglucy, Dguok, Dhcr24, Dhcr7, Dhdds, Dhfr, Dhodh, Dhps, Dhrs1, Dhrs11, Dhrs13, Dhrs4, Dhrs7, Dhrs7b,
Dhrs9, Dhx15, Dhx16, Dhx29, Dhx30, Dhx33, Dhx34, Dhx35, Dhx36, Dhx37, Dhx38, Dhx40, Dhx58, Dhx8, Dhx9, Diablo, Diaph1, Diaph3, Dido1, Dimt1, Dip2b, Dipk1a, Dis3, Dis3l, Dis3l2,
Disc1, Disp1, Dkc1, Dld, Dlg3, Dlg4, Dlgap4, Dlgap5, Dll1, Dlst, Dlx1, Dmac1, Dmac2, Dmap1, Dmtf1, Dmtn, Dmwd, Dmxl1, Dna2, Dnaaf10, Dnaaf19, Dnaaf4, Dnaaf5, Dnah7a, Dnai1,
Dnai4, Dnai7, Dnaja1, Dnaja2, Dnaja3, Dnaja4, Dnajb1, Dnajb11, Dnajb12, Dnajb14, Dnajb2, Dnajb4, Dnajb5, Dnajb6, Dnajb9, Dnajc10, Dnajc11, Dnajc12, Dnajc13, Dnajc14, Dnajc16, Dnajc17, Dnajc19, Dnajc2, Dnajc21,
Dnajc24, Dnajc3, Dnajc30, Dnajc4, Dnajc5, Dnajc7, Dnajc8, Dnajc9, Dnal4, Dnali1, Dnase1l1, Dnase2a, Dnhd1, Dnlz, Dnm2, Dnmbp, Dnmt1, Dnmt3a, Dnmt3b, Dnpep, Dnph1, Dnttip1, Dnttip2, Dock10, Dock11,
Dock2, Dock4, Dohh, Dok2, Dolk, Donson, Dop1a, Dot1l, Dpcd, Dpep2, Dpf1, Dph2, Dph3, Dph5, Dph6, Dph7, Dpm1, Dpm2, Dpm3, Dpp3, Dpp7, Dpp8, Dpp9, Dpy19l1, Dpy19l3,
Dpy19l4, Dpy30, Dpysl2, Dr1, Dram1, Dram2, Drap1, Drc3, Drc8, Drg1, Drg2, Drosha, Dscc1, Dse, Dsn1, Dst, Dstyk, Dtd2, Dtl, Dtnb, Dtwd1, Dtwd2, Dtx2, Dtx3l, Dtymk,
Dus1l, Dus2, Dus4l, Dusp1, Dusp10, Dusp11, Dusp12, Dusp14, Dusp16, Dusp19, Dusp2, Dusp22, Dusp23, Dusp28, Dusp4, Dusp5, Dusp6, Dusp7, Dut, Dux, Dvl2, Dvl3, Dxo, Dym, Dync1h1,
Dync1i2, Dync1li1, Dync2h1, Dynll1, Dynll2, Dynlrb1, Dynlrb2, Dynlt1, Dynlt2b, Dyrk1a, Dyrk1b, Dyrk3, Dzank1, Dzip3, E030018B13Rik, E130116L18Rik, E130208F15Rik, E2f1, E2f2, E2f3, E2f4, E2f6, E4f1, Eaf1, Eaf2,
Eapp, Ears2, Ebag9, Ebi3, Ebna1bp2, Ebp, Ecd, Ece1, Ece2, Ech1, Echdc1, Echdc3, Echs1, Eci1, Ecm1, Ecpas, Ect2, Edc3, Edc4, Edem1, Edem2, Edem3, Edf1, Edn1, Edrf1,
Eea1, Eed, Eef1a1, Eef1akmt1, Eef1akmt2, Eef1akmt3, Eef1akmt4, Eef1b2, Eef1d, Eef1g, Eef2, Eef2k, Eef2kmt, Eefsec, Eeig1, Eeig2, Efcab11, Efcab12, Efcab14, Efcab7, Efcab9, Efhb, Efhd2, Efl1, Eftud2,
Egf, Egln1, Egln2, Egln3, Egr1, Egr3, Egr4, Ehbp1l1, Ehd1, Ehd3, Ehd4, Ehmt1, Ehmt2, Ei24, Eid1, Eid2, Eid2b, Eif1, Eif1a, Eif1ad, Eif1ax, Eif1b, Eif2a, Eif2ak1, Eif2ak2,
Eif2ak3, Eif2b1, Eif2b2, Eif2b3, Eif2b4, Eif2b5, Eif2d, Eif2s1, Eif2s2, Eif2s3x, Eif3a, Eif3b, Eif3c, Eif3d, Eif3e, Eif3f, Eif3g, Eif3h, Eif3i, Eif3j1, Eif3k, Eif3l, Eif3m, Eif4a1, Eif4a2,
Eif4a3, Eif4b, Eif4e, Eif4e2, Eif4ebp1, Eif4ebp2, Eif4enif1, Eif4g1, Eif4g2, Eif4g3, Eif4h, Eif5, Eif5a, Eif5a2, Eif5b, Eif6, Elac1, Elac2, Elavl1, Elf1, Elf2, Elf4, Elk4, Ell, Ell2,
Ell3, Elmo1, Elmo2, Elmod2, Elmod3, Eloa, Elob, Eloc, Elof1, Elovl1, Elovl5, Elovl6, Elovl7, Elp1, Elp2, Elp3, Elp4, Elp5, Elp6, Emb, Emc1, Emc10, Emc3, Emc4, Emc6,
Emc7, Emc8, Emd, Eme1, Eme2, Emg1, Eml3, Eml4, Emp1, Emp3, Emsy, Enc1, Endod1, Endog, Endov, Engase, Enkur, Eno1, Eno2, Eno4, Enoph1, Enox2, Enpp4, Ensa, Enthd1,
Entpd6, Entpd7, Entr1, Entrep3, Eny2, Eogt, Ep300, Ep400, Epas1, Epb41, Epb41l2, Epb41l4b, Epc1, Epc2, Epg5, Epha5, Ephb6, Epm2aip1, Epn1, Epo, Epop, Eprs1, Eps15, Epsti1, Eral1,
Erap1, Erbb2, Erbin, Ercc1, Ercc3, Ercc4, Ercc5, Ercc6l, Ercc6l2, Erg28, Ergic1, Ergic2, Ergic3, Erh, Eri1, Eri2, Erich1, Erlec1, Erlin1, Erlin2, Ermp1, Ern1, Ero1a, Ero1b, Erp29,
Erp44, Errfi1, Esco1, Esco2, Esd, Esf1, Esrra, Ess2, Esyt1, Esyt2, Etaa1, Etf1, Etfa, Etfbkmt, Etfdh, Etfrf1, Etnk1, Ets1, Ets2, Etv1, Etv3, Etv4, Etv5, Etv6, Evi2a,
Evi2b, Evi5, Evi5l, Evl, Evx2, Ewsr1, Exd1, Exd2, Exo1, Exo5, Exoc1, Exoc2, Exoc3, Exoc4, Exoc5, Exoc6, Exoc7, Exoc8, Exosc1, Exosc10, Exosc2, Exosc4, Exosc5, Exosc7, Exosc8,
Exosc9, Ext1, Extl1, Extl2, Extl3, Eya2, Eya3, Ezh2, Ezr, F2r, F3, F8, F830016B08Rik, F8a, Faah, Faap100, Faap20, Fabp5, Fadd, Fads1, Fads2, Fads6, Faf1, Faf2, Fahd2a,
Faim, Fam107b, Fam110a, Fam111a, Fam114a2, Fam117a, Fam117b, Fam120a, Fam120b, Fam120c, Fam131a, Fam133b, Fam13b, Fam149b, Fam151b, Fam161a, Fam161b, Fam162a, Fam168a, Fam168b, Fam169b, Fam174a, Fam174c, Fam185a, Fam193a,
Fam193b, Fam204a, Fam20b, Fam216a, Fam219a, Fam219b, Fam220a, Fam221a, Fam222a, Fam222b, Fam227a, Fam227b, Fam228b, Fam229b, Fam234a, Fam241a, Fam32a, Fam3a, Fam3c, Fam43a, Fam50a, Fam53a, Fam53b, Fam53c, Fam72a,
Fam76a, Fam76b, Fam89b, Fam8a1, Fam91a1, Fancb, Fancc, Fancd2, Fancf, Fancg, Fanci, Fancl, Far1, Fars2, Farsb, Fas, Fasl, Fasn, Fastk, Fastkd1, Fastkd2, Fastkd3, Fastkd5, Fau, Fbf1,
Fbh1, Fbl, Fbrsl1, Fbxl12, Fbxl13, Fbxl14, Fbxl15, Fbxl17, Fbxl18, Fbxl20, Fbxl3, Fbxl4, Fbxl5, Fbxl9, Fbxo10, Fbxo11, Fbxo17, Fbxo21, Fbxo22, Fbxo24, Fbxo28, Fbxo3, Fbxo30, Fbxo31, Fbxo33,
Fbxo36, Fbxo38, Fbxo4, Fbxo42, Fbxo45, Fbxo46, Fbxo47, Fbxo48, Fbxo5, Fbxo7, Fbxo9, Fbxw11, Fbxw17, Fbxw2, Fbxw5, Fbxw7, Fbxw8, Fbxw9, Fcer1g, Fcer2a, Fcf1, Fcgr1, Fcgr2b, Fcgr3, Fcgr4,
Fcho1, Fchsd1, Fchsd2, Fcmr, Fcsk, Fdft1, Fdps, Fdx1, Fdx2, Fdxacb1, Fdxr, Fech, Fem1a, Fem1b, Fem1c, Fen1, Fer1l4, Fermt3, Ferry3, Fes, Fez2, Fgd6, Fgf9, Fgfr1op2, Fgfrl1,
Fgr, Fh1, Fhad1, Fhip1b, Fhip2a, Fhl3, Fhod1, Fibp, Ficd, Fignl1, Filip1l, Fip1l1, Fis1, Fitm2, Fiz1, Fkbp15, Fkbp1a, Fkbp2, Fkbp3, Fkbp4, Fkbpl, Fkrp, Fktn, Flcn, Flii,
Flna, Flnb, Flot1, Flt3l, Flt4, Flvcr1, Flywch1, Fmc1, Fmnl1, Fmnl3, Fmr1, Fnbp1, Fnbp4, Fndc11, Fndc3a, Fndc7, Fnip1, Fnta, Fntb, Focad, Fos, Fosb, Fosl1, Fosl2, Foxa3,
Foxb2, Foxf1, Foxj1, Foxj3, Foxk1, Foxk2, Foxn2, Foxn3, Foxo3, Foxo6, Foxp1, Foxp2, Foxp4, Foxred1, Foxred2, Fpgs, Fpgt, Fpr1, Fpr2, Fpr3, Fra10ac1, Frat1, Frat2, Frg1, Frg2f1,
Frmd4a, Frmd4b, Frmd6, Frmd8, Frs2, Frs3, Fryl, Fscn1, Fstl3, Fth1, Ftl1, Fto, Ftsj3, Fubp1, Fubp3, Fuca1, Fuca2, Fundc2, Furin, Fus, Fut8, Fuz, Fv1, Fxn, Fxr1,
Fxr2, Fxyd5, Fyb1, Fyco1, Fyn, Fyttd1, Fzd5, Fzd7, Fzr1, G3bp1, G3bp2, G6pc3, G6pdx, Gabarap, Gabarapl2, Gabpa, Gabpb1, Gabpb2, Gad2, Gadd45a, Gadd45b, Gadd45g, Gak, Gale, Galk2,
Galns, Galnt1, Galnt10, Galnt11, Galnt2, Galr3, Galt, Gamt, Gan, Ganab, Ganc, Gapdh, Gapvd1, Gar1, Garin3, Garin5a, Garnl3, Garre1, Gars1, Gart, Gas2, Gas2l3, Gas7, Gata3, Gatad2a,
Gatad2b, Gatb, Gatc, Gatd1, Gba1, Gba2, Gbe1, Gbf1, Gbp10, Gbp11, Gbp2, Gbp4, Gbp5, Gbp6, Gbp7, Gbp8, Gbp9, Gca, Gcat, Gcc1, Gcc2, Gcdh, Gcfc2, Gch1, Gclc,
Gclm, Gcn1, Gdap2, Gde1, Gdf9, Gdi1, Gdi2, Gdpgp1, Gem, Gemin2, Gemin4, Gemin5, Gemin6, Gemin7, Gemin8, Gen1, Get1, Get3, Get4, Gfer, Gfm1, Gfm2, Gfod1, Gfpt1, Gfus,
Gga1, Gga2, Gga3, Ggact, Ggct, Ggcx, Ggnbp1, Ggnbp2, Ggps1, Ggt7, Ggta1, Ghitm, Gid4, Gid8, Gimap1, Gimap5, Gimap6, Gimap7, Gimap8, Gimap9, Gin1, Ginm1, Gins1, Gins2, Gins3,
Gins4, Gipc1, Git1, Gk5, Gkap1, Gla, Glb1, Glb1l, Glcci1, Glce, Gle1, Glg1, Glipr1, Glmn, Glod4, Glrp1, Glrx3, Glrx5, Gls, Gls2, Glt8d1, Gltp, Glud1, Glul, Glyr1,
Gm10160, Gm10190, Gm10384, Gm10392, Gm10406, Gm10642, Gm10643, Gm10699, Gm10715, Gm10717, Gm10718, Gm10719, Gm10720, Gm10722, Gm10762, Gm10778, Gm10801, Gm10840, Gm10941, Gm10964, Gm11146, Gm11168, Gm11175, Gm12185, Gm13278,
Gm13889, Gm14548, Gm16181, Gm16253, Gm17268, Gm17455, Gm19684, Gm20390, Gm20422, Gm20431, Gm20441, Gm20458, Gm20517, Gm20518, Gm20521, Gm20695, Gm20708, Gm20715, Gm21738, Gm21974, Gm21985, Gm21992, Gm2237, Gm26920, Gm26938,
Gm26965, Gm27021, Gm27029, Gm28036, Gm28041, Gm28042, Gm28043, Gm28047, Gm28051, Gm28053, Gm28557, Gm28778, Gm29094, Gm29394, Gm29427, Gm29609, Gm2a, Gm3086, Gm3468, Gm3604, Gm3625, Gm3739, Gm37988, Gm42688, Gm42878,
Gm43302, Gm43552, Gm43720, Gm43738, Gm44503, Gm4841, Gm49342, Gm49486, Gm5113, Gm5150, Gm5431, Gm5447, Gm5468, Gm5475, Gm5617, Gm6034, Gm6899, Gm7008, Gm8206, Gm8369, Gm9903, Gm9949, Gm9958, Gm9961, Gmcl1,
Gmds, Gmeb1, Gmeb2, Gmfb, Gmfg, Gmip, Gmnn, Gmppb, Gmpr2, Gmps, Gna13, Gnai2, Gnai3, Gnas, Gnb1, Gnb1l, Gnb2, Gnb4, Gne, Gng10, Gng12, Gng2, Gng4, Gng5, Gnl1
